GO term: endopeptidase activator activity
Species: Caenorhabditis elegans
Database: Gene Ontology annotations
Description: Binds to and increases the activity of an endopeptidase.
Identifier: GO:0061133
Parent terms: is a peptidase activator activity; is a endopeptidase regulator activity
Child terms with annotated genes: cysteine-type endopeptidase activator activity (3)
Aspect: molecular function
Evidence codes: IBA biological aspect of ancestor; IDA direct assay; ISS sequence or structural similarity

Genes annotated directly (3):
- ced-4 (Cell death protein 4): enables, IDA PMID:16208361
- psme-3 (Proteasome activator PA28 C-terminal domain-containing protein;Proteasome activator complex subunit 3): enables, IBA
- rpn-13 (Proteasomal ubiquitin receptor ADRM1 homolog): enables, ISS

Further genes annotated to more specific terms (2):
- csp-2 (Putative inactive caspase subunit p14)
- ced-3 (Cell death protein 3 subunit p17)
